recycling endosome to Golgi transport
Bos taurus, Gene Ontology annotations

The directed movement of substances from recycling endosomes to the Golgi.

Identifier: GO:0071955
Parent terms: is a retrograde transport, endosome to Golgi; is a Golgi vesicle transport
Aspect: biological process
Evidence codes: IBA biological aspect of ancestor; IEA electronic annotation

Genes annotated directly (1):
- GCC2 (GRIP and coiled-coil domain containing 2): involved in, IBA; IEA
